Relations of Homo sapiens RILPL1 in curated interaction databases, through Pathway Commons

RILPL1 interacts with APEX1 (BioGRID) [PMID 28986522]; APPBP2 (IntAct/BioGRID) [PMID 32296183]; CMIP (BioGRID) [PMID 33961781]; DDX3X (IntAct) [PMID 22810585]; DSCAM (IntAct) [PMID 35914814]; HNRNPH1 (BioGRID) [PMID 26760575]; HNRNPL (BioGRID) [PMID 28611215]; MAPT (IntAct) [PMID 26269332]; MOSPD3 (IntAct/BioGRID) [PMID 32296183]; MOV10 (BioGRID) [PMID 22658674]; MTSS2 (BioGRID) [PMID 33961781]; NTAQ1 (IntAct/BioGRID) [PMID 32296183]; NUP43 (BioGRID) [PMID 26912792]; PIP4P1 (IntAct/BioGRID) [PMID 32296183]; RAB10 (IntAct/BioGRID) [PMID 26824392, 29125462, 30398148]; RAB11A (BioGRID) [PMID 34079125]; RAB12 (IntAct) [PMID 26824392, 29125462]; RAB8A (IntAct/BioGRID) [PMID 29125462, 30398148]; SEC22A (IntAct/BioGRID) [PMID 32296183]; TRAF3IP3 (IntAct/BioGRID) [PMID 32296183]; TRIM67 (BioGRID) [PMID 36215168].